ZNF628 (zinc finger protein 628)
Homo sapiens, ChEA3 tissue library, adipose

Content: genes co-expressed with the factor in samples of this tissue

Co-expressed genes (300):
ZNF579, RAVER1, ADAT3, SCAMP4, ZNF598, SIRT6, TCF3, ARHGAP39, GNA11, MYPOP, BCAR1, SH3GL1, ZNF668, SDF4, ZNF408, AJM1, PIP5K1C, SYDE1, AP3D1, SCRIB, TMEM250, MGAT4B, NACC1, PPP6R1, SCAF1,
ARHGDIA, GPC1, CARM1, FAAP100, DAPK3, CSNK1G2, VARS1, DDA1, KLHL17, IRF2BP1, YIPF2, CANT1, SOX12, TSC22D4, AP2A1, ABHD16B, ARHGEF18, PPP1R37, RABEP2, ELK1, TMEM115, SLC75A1, DVL1, PAK4, MIF,
DOHH, SLC39A13, SPINDOC, LMAN2, FKRP, WIZ, TM9SF1, PIK3R2, SCYL1, MAP2K2, IRAK1, MPG, AKT1S1, PPP5C, NCDN, UBE2J2, ENTREP3, CTB-50L17.10, DNAAF5, MLLT1, EVI5L, NSMF, PLOD3, INTS1, CHPF2,
COMT, KLF16, TRAF7, LRP10, MBOAT7, UBALD1, MBD3, GNB1L, FAM53A, CTDP1, SPRN, PIGQ, GPSM1, PTBP1, TMEM240, TRMT61A, MAP1S, CBX4, C1QTNF12, ARFGAP1, FBXW9, NDOR1, PTDSS2, TBL3, HOMER3,
PGAP6, RPUSD1, MEN1, KHSRP, GPAA1, LLGL1, NAT14, SCARF2, TEKTIP1, CPTP, CACTIN, RNH1, SLC35A2, CTU1, PDLIM4, SLC52A2, SF3A2, YIF1B, GJD3, ZC3H3, FZR1, TAF6, ZNF865, PLXNB2, PRR22,
ZYX, SGTA, NCLN, ATP13A1, SSBP4, SELENOM, ZMYND19, MLST8, EMD, SIGMAR1, TMUB1, B3GALT6, TICAM1, ARSA, ZNF787, GPR137, YIF1A, MEX3D, SLC67A1, BSG, SERPINH1, CPLANE2, LRFN4, RABL6, P4HB,
SPATA2, EVA1B, SPATC1L, ADAMTS13, B3GAT3, JOSD2, HSPBP1, GMEB2, PIAS4, BTBD2, SLC35B2, MOGS, PLXNA3, LRWD1, U2AF2, TIGD5, B3GNT9, POFUT2, STRN4, CHMP1A, RBM42, NICOL1, MICALL2, SLC4A2, COLGALT1,
ERCC2, TRIM28, ZBTB12, SMPD1, VASN, ZDHHC8, BLOC1S4, ZNF768, GALNT2, FAM234A, IDUA, PRELID3A, EMILIN1, NRSN2, ADAMTS7, AXIN1, TOLLIP, ZNF837, NTMT1, TMEM198, CORO1B, ZNF282, TELO2, NT5DC2, RFNG,
CAVIN3, LONP1, AP2S1, CBX8, SLX9, CAPN15, KCTD5, CLCN7, AC112497.1, DGCR2, CERCAM, INPPL1, MED25, PRKCSH, CHST14, ZNHIT2, EFNA4, MYBBP1A, ZNF784, PRAF2, ZNF319, SLC22A17, SLC66A1, RHBDL1, COPE,
PUF60, TNFRSF1A, CAPN1, ATAD3A, SPSB2, C17orf100, TRABD, CBARP, CKAP4, SLC38A10, CDC42EP1, KIAA2013, GRIN3B, CNP, SLC1A5, TGFB1I1, PUSL1, NAB2, ZFPM1, RTL8B, TTYH3, CD276, CHID1, LOXL1, RAI1,
CHERP, C1orf159, RHBDD3, TMEM201, EFEMP2, MIB2, DVL2, HSD11B1L, FNDC10, SEC61A1, RP13-608F4.5, DHX37, PDLIM7, TLCD3A, DYNC2I2, CHPF, PFKL, ENTR1, SEPTIN9, SSR4P1, NELFB, SNAPC4, UBTD1, POLRMT, BAX,
CDR2L, SEC13, ZNF512B, SRM, BBC3, P3H1, SLC27A4, RPS2, MED26, RTL8C, CCDC137, CCDC102A, ACTN1, ANKRD34A, SAC3D1, CEP170B, MAGED1, SLC33A2, HGS, ZNF771, AP5Z1, CDC42EP5, RELL2, MTSS2, SMPD4
